Transcription factor: PRMT3 (protein arginine methyltransferase 3)
Species: Homo sapiens
Database: ChEA3 tissue library, other lower GI
Content: genes co-expressed with the factor in samples of this tissue

Co-expressed genes (300):
RNF138, INTS2, WDR36, MARCHF7, IPO11, TENT2, YTHDC2, LTN1, ATF2, MFN1, RBAK, FASTKD2, ZNF184, ZBTB41, ZBTB33, TASOR, TRIM23, NEDD1, G3BP1, FBXO30, UBA6, DIS3, MANEA, PRKD3, CLOCK,
ZBTB11, SOCS4, TADA1, PTAR1, TIGD7, AKAP11, SMARCAD1, RBM27, MAP3K7, GNPDA2, ZNF441, GABPA, VPS54, USP45, TMED8, ZNF146, TMEM106B, CAPN7, ZNF41, PLEKHA8, MAP3K2, BCLAF1, RBM26, SLC30A9, CHML,
SLC35A5, TRIM33, SMAD4, ZNF12, TRAPPC13, SMC6, SNX14, XPO4, ZNF17, TNKS2, MSL2, RC3H1, CRYZP1, TOP2B, MTX3, MIB1, CNOT6, ATAD1, CCNJ, NUP58, SP3, ZFP28, G2E3, RMP64, LATS1,
FBXO11, DCUN1D1, POT1, NHLRC2, MBTD1, ZNF354C, FHIP2A, AGPS, IDE, NUP54, NUFIP2, MAP4K3, ELMOD2, TAS2R14, BRAF, RPE, ZMYM2, ZNF25, ZNF780B, USPL1, FKTN, SNX13, SYNCRIP, SCYL2, RB1,
RANBP2, TLK1, RASA1, MYSM1, POGLUT1, TMEM184C, RPRD1A, CHUK, ALG10B, ZNF107, SLC25A40, HAUS6, BTBD1, CHIC1, DCLRE1A, ZMYM1, RNF139, CHD1, PCNX4, RCHY1, ABCA11P, IMPACT, RANBP6, ZNF654, CBR4,
CEP120, CANX, ERGIC2, FRS2, YOD1, SOS1, PPP2R5E, WDR35, ASF1A, UBA5, GPR180, MED13, ZNF510, C2CD5, ZDHHC17, TAS2R20, WDR26, PDS5A, NMD3, ZNF207, MINDY3, BNIP2, CPSF6, MATR3, AFF4,
PAN3, ZFP1, DCAF17, RBBP9, FBXL3, LARP4, CCNC, GUF1, LEMD3, SMIM13, MAPK8, KLHL9, ZNF24, OSBPL8, TMEM168, CDH12P2, TBCEL, KTN1, UBA3, MFAP3, XPO1, LRRC40, FEM1C, PTPN4, BPNT2,
DPP8, SCFD1, SIRT1, APPL1, ZFX, UBE3A, FBXO28, HSPA13, FAM13B, CCNT1, MTFR1, BMI1, DCUN1D4, NFYA, CBFB, ITCH, ZBTB26, GXYLT1, FBXO3, PAPOLA, PPP4R3B, MON2, ABCE1, ZNF92, OSBPL11,
HCFC2, ADAM10, IQCB1, MIER1, HECTD2, SMARCA5, WDR75, KLHL7, EPC2, CASD1, CACNA2D1, TRAPPC6B, TOPBP1, EFCAB7, ETAA1, MEX3C, STRN, ZFP62, SF3B1, EXOC5, PIGN, CARNMT1, PPM1A, DZIP3, GPBP1,
HNRNPLL, ZNF181, NCBP1, TBC1D23, SLC25A46, PTBP3, LNPEP, ZFYVE16, BROX, SENP6, BRWD3, RC3H2, QSER1, ZNF770, TMTC3, CPNE3, AGL, EIF2AK2, ABHD13, SLC30A6, EPM2AIP1, YES1, DLG1, ACAP2, GLYAT,
ATP11C, PIK3C2A, HACE1, PURB, ZBTB1, NR1D2, PAXBP1, ZNF195, USO1, PRKCI, RABGGTB, PDE6C, UBR3, CEP85L, UBE2D3, FMR1, FAR1, ASB4, LIN54, ZBTB6, EED, RCOR3, WDR5B, HS2ST1, TNPO1,
DNAJB14, DDX3X, PHC3, KATNAL1, GTF2A1, ERI1, ZNF736, THOC1, TCAIM, OPA1, DIMT1, CGGBP1, KANSL1L, CAMSAP2, GULP1, PPP3CB, GTF3C3, UHMK1, ZNF655, QKI, DCK, DNA2, MKLN1, ZHX1, AEBP2
